Organism: Homo sapiens
Source: Harmonizome dataset Klijn et al., Nat. Biotechnol., 2015 Cell Line Gene CNV Profiles
Set type: cell line
Association: gene-cell line associations by copy number variation of gene across cell lines
Measurement: copy number variation by microarray

High copy number (1645):
PCAT1, DENND2C, MIR1206, MIR1207, MIR1208, BCAS2, AMPD1, IKZF3, BMP4, RAPGEFL1, MIR5580, SIKE1, NRAS, FOXA1, TRIM33, RNY4P8, PVT1, CDC6, CSDE1, GRB7, WIPF2, MIEN1, CASC8, POU5F1B, CASC3,
MYC, MIR1204, MIPOL1, DDHD1, FRMD6-AS2, LINC00640, ZPBP2, SYCP1, SLC25A21-AS1, PAX9, SFTA3, NKX2-1-AS1, NKX2-8, NKX2-1, SLC25A21, MIR4503, TTC6, FERMT2, GNG2, TMX1, FRMD6-AS1, FRMD6, MBIP, PTCSC3, LOC286297,
LOC100287036, ZNF469, MIR1205, IL17C, MVD, CYBA, LINC02912, SPG7, SNORD68, RPL13, GALNS, THAP4, TRAPPC2L, PIEZO1, APRT, CDT1, CPNE7, SNAI3-AS1, CTU2, SSTR1, CLEC14A, MIR4722, SNAI3, MIR5189, RNF166,
ATG4B, DTYMK, LOC100129215, ZC3H18, LOC100289580, TRIM9, LOC339059, LOC440896, ZNF276, DPEP1, ANKRD20A4P, ZNG1F, FOXD4L6, CHMP1A, SPATA33, VPS9D1-AS1, VPS9D1, KLHDC4, CDK10, SPATA2L, MIR1299, ZFPM1, MIR5093, LOC727710, FBXO31,
LINC00311, NFKBIA, PGM5P2, KRT84, ZCCHC14, MAP1LC3B, TANK, NR1H2, TCF25, SPIRE2, NAPSA, FANCA, POLD1, C16orf95, JPH3, PSMA6, ZNG1C, FOXD4L3, CGB8, CGB7, CGB1, CGB2, SNAR-G1, SNAR-G2, CGB5,
CLMB, MIR1910, KCNA7, SNRNP70, NTF4, ZNG1E, FOXD4L4, FOXD4L5, GSE1, LOC100133920, LOC100132154, GRIK5, GINS2, FOXC2, MTHFSD, FLJ30679, TRPM4, LIN7B, C19orf73, NAPSB, PPFIA3, CRISPLD2, MIR4751, ATF5, NUP62,
FOXL1, RALGAPA1, BRMS1L, KCNC3, MC1R, LINC01082, SPIB, HRC, CGB3, LHB, RUVBL2, GYS1, FTL, BAX, DHDH, TUBB3, DEF8, EMC8, COX4I1, CENPBD1P, DBNDD1, AFG3L1P, INSM2, USP10, LIPE,
PAFAH1B3, PRR19, MEGF8, CNFN, CIC, TMEM145, SLC6A16, LINC00917, ATP1A3, RABAC1, LOC100506114, MYBPC2, EMC10, GARIN5A, ERF, KRT85, LOC100132272, GSK3A, DEDD2, ZNF526, JOSD2, MIR4324, KLK2, LOC100505585, KLK3,
TCAP, PNMT, KLKP1, PGAP3, PRDM7, KLK4, ERBB2, FENDRR, ZNF574, DRC4, TULP2, PPP1R15A, ZFHX3, LOC100132055, GAS8-AS1, DNAAF1, RPS11, SNORD35B, MIR150, RCN3, SNORD35A, SNORD34, SNORD33, RPL13A, LOC390937,
MIR3190, MIR3191, WFDC1, MEIS3, MEAK7, MIR4323, LOC100505622, POU2F2, ARHGEF1, NOP53, SNORD23, TMEM277P, KLK1, NUCB1, C19orf48P, SNORD88A, SNORD88B, ACP4, SLC7A5, SNORD88C, DHX34, MARVELD3, SNORD32A, ALDH16A1, FLT3LG,
BBC3, EHD2, KLK15, IL4I1, MIR4750, FCGRT, INAFM1, CCDC9, GRWD1, KCNJ14, TBC1D17, CYTH2, PTH2, LMTK3, FOXF1, ATP2C2, GFY, KASH5, CMIP, IRF8, RTN2, PPM1N, LOC390956, SIGLEC11, PIH1D1,
URAHP, SLC17A7, SIGLEC16, KLHL36, MAF, MIR4749, PNKP, PTOV1, ITPKC, PTOV1-AS1, LOC400548, COTL1, ZSWIM9, PLEKHA4, CA5A, TEAD2, ACTMAP, SNRPA, MIA, DKKL1, MIA-RAB4B, AKT1S1, BICRA, CHST4, TAT,
LOC100132529, HSDL1, ASPDH, CD37, MLYCD, ZNF19, FUZ, MED25, NPAS1, RAB4B, ZNF23, C5AR2, C5AR1, TAF1C, PHLPP2, AP2A1, LIG1, KLK5, KLK6, KCNG4, LOC146513, KLK8, SNAR-F, GPR32, KLK9,
SLC8A2, NAPA, SYT3, CPT1C, KPTN, RAB4B-EGLN2, LRRC4B, NAPA-AS1, SAE1, ARHGAP35, ZNF541, CDH13, FOSB, VASP, SNORA70D, MYH14, PPP1R12C, HSPBP1, TMEM150B, BRSK1, PPP6R1, ERCC1, POLR1G, RPL28, AP1G1,
PLA2G4C, MIR642B, MIR642A, COQ8B, GIPR, TGFB1, SYNGR4, GRIN2D, LOC729313, VRK3, LOC100509764, KRT86, KRT83, MBTPS1, KDELR1, ZC3H4, TMEM160, HSD17B2, CALB2, CXCL17, SCAF1, BCL2L12, IRF3, RRAS, ADM5,
PRMT1, MIR5088, ADAD2, NUMBL, ZNF821, ATXN1L, NOSIP, TMEM238, MIR330, EML2-AS1, EML2, ODAD1, SELENOW, PRR12, SULT2A1, CARD8, LTBP4, PRRG2, MIR3182, MPHOSPH6, ZNF114, EMP3, TMEM143, C19orf81, CD79A,
PPP1R13L, TMEM190, CARD8-AS1, LOC100507140, CCDC97, TNNI3, TNNT1, SHANK1, KLK12, KLK11, RSPH6A, KLK7, KLK10, DMRTC2, RPS19, KMT5C, CMTR2, SNRPD2, QPCTL, FIZ1, ZNF524, DMWD, DMPK, OPA3, EGLN2,
LOC388553, FBXO46, SIX5, ZNF865, ZNF784, CCDC106, ZNF581, ZNF580, B9D2, U2AF2, SIGLEC9, STRN4, SNAR-D, SNAR-A8, ZNF473CR, ZNF473, SNAR-B2, SNAR-B1, SNAR-A14, SNAR-A11, SNAR-A10, SNAR-A7, SNAR-A6, SNAR-A5, SNAR-A4,
SNAR-A9, MIR320E, IZUMO2, IL11, COX6B2, GARIN5B, GPR4, FKRP, CYP2F1, RASIP1, MAMSTR, MIR4728, BCKDHA, FUT2, IGLON5, VSIG10L, SDR42E1, EXOSC5, TMEM91, SNORD111, HCCAT5, CLDND2, C19orf84, NKG7, LIM2,
DNAAF3, ZNF579, CALM3, CABP5, NOP2, IST1, SNORD71, PKD1L3, NECAB2, PRKD2, TSKS, SYMPK, ELSPBP1, OSGIN1, BSPH1, SNAR-C3, SNAR-A3, SNAR-A2, SNAR-A12, SNAR-C5, SNAR-C4, SNAR-C1, SNAR-C2, SNAR-A1, SNAR-A13,
PPP5C, MTUS2-AS1, TPRX1, TMEM86B, SYT5, PTPRH, FUT2BP, EPS8L1, SLC38A8, DHX38, RPL18, LYPD4, DBP, SPHK2, CLEC11A, PMFBP1, SACK1E, LOC100506172, TXNL4B, CA11, EPN1, HP, DHODH, B3GNT8, PRKCG,
GNG8, CD33, CHD4, HIF3A, MYADM, SNAR-E, AP2S1, PTGIR, CYP2A13, SIGLEC17P, IRF2BP1, MYPOP, IFFO1, SIGLECL1, NID2, CTU1, SIGLEC7, LOC100127974, SCARNA11, PRORP, IZUMO1, MTUS2, SHKBP1, LINC00639, AXL,
NDUFA3, TFPT, CYP2S1, SULT2B1, SIGLEC10, PLCG2, LENG8, ERCC2, LPAR5, LENG9, HNRNPUL1, CRX, KLC3, GAPDH, CDC42EP5, SPTBN4, NTN5, PIANP, CYP2A6, HSBP1, PRPF31, NANOS2, ZNF384, ING4, ACRBP,
UBE2S, FUT1, LOC100129083, CNOT3, FGF21, GEMIN7, ZNF296, SPACA4, HPR, DACT3, DACT3-AS1, SLC1A5, LILRA2, LILRA1, TTYH1, CDYL2, CLASRP, LENG1, PPP1R37, PFKP, RDH13, RTRAF, CACNG7, HSD17B14, CYP2G1P,
ZNF628, NAT14, LAIR2, SIGLEC8, ANKRD11, FOXA3, NLRP2, TMC4, KLK13, TPTE2P2, CKM, LOC100129617, MRPS31P5, THSD1P1, SOHLH2, PKD1L2, NEK3, DMAC2, ZFP1, NOVA2, KLK14, ATP7B, CCDC61, CYP2B7P, IGFL1,
NLRP9, KIR3DX1, NCAPD2, BCAT2, PTPN6, ALG11, ZNF331, CTRB1, RELB, ETFB, ZNF417, FAM90A27P, VN1R2, VN1R4, IL34, BIRC8, ENO2, ATN1, RNU7-1, CCDC8, UTP14C, APOC4-APOC2, APOC4, NKPD1, ZNF814,
SSC5D, LILRB1, C12orf57, NEK5, TRAPPC6A, LOC100506859, VAC14, CCDC169-SOHLH2, MIR3128, UBE2M, ZBTB45, CHMP2A, LDHD, VAC14-AS1, TRIM28, OSCAR, APOC1, APOC1P1, ZIM2, THSD1, RYR1, APOE, ZNF587, ISOC2, SCARNA10,
CHST6, MON1B, MRPL51, LOC100131691, DPRX, LOC284379, MARK4, CCDC169, ZNF586, COPS7A, GP6, LILRB4, FCAR, SHISA7, NLRP7, PEG3-AS1, PEG3, DKFZP434J0226, ZNF677, NTF3, BCAR1, CLPTM1, CTRB2, VAMP1, TSEN34,
NCR1, PSG3, SYCE1L, NUDT15, SUCLA2, CCDC70, CYP2B6, APOC2, MLF2, BLOC1S3, ZNF418, LRRC23, NLRP12, CCNA1, SBK2, PNMA8A, CYP2A7, SBK3, MTSS2, PTMS, MZF1, GLG1, RFWD3, CENPBD2P, RPS9,
NECTIN2, CEACAM18, TMEM231, ZNRF1, MIR769, PGLYRP1, WDFY2, SERTM1, PHB2, SCARNA12, MIR1323, MIR498, MIR512-2, MIR512-1, MIR200C, MIR141, TOMM40, EMG1, TARM1, SPRED3, PSMD8, GGN, PPP5D1P, CATSPERG, VSTM1,
MED4-AS1, MED4, SIGLEC12, PPP2R1A, ZNF71, MAP4K1, DCLK1, FKBP1AP1, ZNF552, ZNF587B, MIR4720, TAPBPL, ZNF347, NLRP4, MIR372, MIR373, MIR371B, MIR371A, MIMT1, PSG8, RFPL4A, SMIM17, MIR4703, MBOAT7, LINC00563,
IGFL3, IGFL2, LOC400706, CKAP2, VPS36, C16orf46, LPCAT3, EXOC3L2, CEACAM1, DYNLRB2, CEACAM8, LAG3, RCBTB2, ZNF616, CLEC18B, NPIPB15, LOC283922, PSMD7, WDR59, ZNF256, TPTE2P3, ZNF160, ERICH4, LPAR6, ZNF665,
ZNF225, KIR2DL3, FA2H, C19orf18, MIR519A1, MIR527, MIR522, MIR516B1, MIR518A2, MIR521-1, MIR520H, MIR516A1, MIR517C, MIR518D, MIR1283-2, LOC100379224, ZNF284, ZNF223, ZNF224, SF3B3, RNU6-71P, RUBCNL, GCSH, MIR519A2, MIR516A2,
ZNF415, CDCA3, GNB3, USP5, ZNF766, LILRP2, TSLIG3C, MLKL, ZNF836, MIR520E, MIR520A, MIR520F, MIR519E, MIR515-1, MIR1283-1, MIR519C, MIR515-2, RB1, HYDIN, PTPRN2, KCNK6, KIR2DL1, TMEM170A, ZNF776, SPART,
NLRP11, C1S, PNMA8B, CACNG8, KIR2DL2, ITM2B, MIR643, RFPL4AL1, LINC00423, CD9, SCNN1A, ZNF845, CFDP1, ZNF606, MIR935, CACNG6, IGFL4, KCNA5, ZNF841, ZNF835, LOC100507560, ZNF175, RB1-DT, TSPAN9, NLRP13,
ATMIN, EIF3K, KIR2DS4, MIR516B2, MIR520C, MIR521-2, MIR519D, MIR518A1, MIR526A2, MIR526A1, MIR524, MIR517A, MIR517B, MIR518C, MIR518E, MIR520G, MIR520D, ZNF787, MIR523, MIR525, MIR520B, MIR518B, MIR518F, MIR526B, MIR519B,
DHRS12, SIGLEC6, SUGT1, SPATA13-AS1, ACTN4, C1RL-AS1, COG3, TMEM272, SPART-AS1, NLRP5, RBP5, ZNF702P, GABARAPL2, PSG1, CHST5, ALG5, GALP, ZNF135, BCO1, PLEKHG6, SLC27A5, ZNF444, KIR3DL3, TNFRSF1A, ZNF222,
PRX, SERTAD1, SERTAD3, KIR3DL2, RNU6-68P, PLD3, HIPK4, ZSCAN1, BLVRB, ERVV-2, RFXAP, BCAM, ZNF813, MIR5693, ERICH6B, ZSCAN18, LINC00462, RASGRP4, INTS6-AS1, ZNF480, ZSCAN5B, STARD13-AS, INTS6, C1RL, C1R,
ADAMTS18, ST13P4, ZNF610, CNMD, SIAH3, ZNF880, CAPN12, TEX101, ZNF528, PSG7, ZNF671, ZNF234, LOC339352, ZNF154, LOC100128398, ZNF534, ZNF226, CD177, PHF2P1, CEACAM5, ZNF432, HNRNPA1L2, CEACAM7, SERPINE3, YIF1B,
SUPT20H, ANO2, NLRP8, PHLDB3, LINC01530, EXOSC8, SLC2A13, LOC100128253, ZNF525, GAN, LYPD3, CEACAM3, CENPN, FAM124A, ZNF808, PSG10P, CLSTN3, ZNF227, ZNF324, ZNF446, ZNF324B, P3H3, CD4, TUBB8, CD27,
LILRA4, ADAT1, TERF2IP, KARS1, SMAD9, UCN3, PSG6, PSG5, ZC3H13, STOML3, LOC100289650, LAIR1, PSG4, VAT1L, MIR4531, PVR, CEACAM21, CEACAM4, SMIM2-IT1, ETHE1, PRG1, PLAUR, TUBAL3, STARD13, TPI1,
RPL13P5, DSTNP2, SPSB2, TEAD4, ZNF551, CMC2, LILRB3, TNFSF11, CD27-AS1, LCP1, ZNF614, MIR2276, GGTLC1, ZNF132, OLFM4, ERVV-1, ZNF613, C19orf33, RRBP1, ZNF761, TPM3P9, FLJ45832, KCNA6, ZNF575, LOC100129223,
A2ML1, ZNF274, NUDT7, ZNF765, ZNF578, ZNF233, ZNF544, VWA8, CPB2-AS1, FAM216B, SYNDIG1, CALML3, CBY2, SIGLEC5, ZNF329, CPB2, PSG11, C19orf47, CADM4, ZNF17, ZNF428, SRRM5, ZNF576, PCDH8, IRGQ,
XRCC1, FOXM1, PINLYP, RHNO1, ZNF584, GPR162, SPINT2, DLEU7, ITFG2, FKBP4, CEACAM19, NRIP2, LINC00445, DPF1, LTBR, PSG2, CACNA1C-IT3, PRMT8, ZNF649, AOX2P, GALNT8, ZNF577, IGSF23, LOC100506634, MIR5006,
BCL3, ZNF230, ZNF701, FPR2, CNTNAP4, MUC19, ZSCAN5A, MIR99B, MIRLET7E, MIR125A, SPACA6, MIR641, ZNF350, ZSCAN5DP, DDX47, LOC283440, CCNP, MIR759, LRCH1, LILRA5, TULP3, MACROD2, LOC100507424, ZSCAN4, DYRK4,
CEACAM6, AUTS2, ZNF497, ZNF550, ZNF667-AS1, LOC100132004, FPR3, CLEC3A, CBLC, ZNF549, ZNF667, VWF, LILRA3, ANKRD26P3, ZNF548, USP29, CEACAM16, HAS1, ZNF211, LILRB2, CACNA1C-AS4, ZNF583, ZNF134, ZNF530, KIR3DL1,
SLC24A3, TTC9B, LINC00421, TPTE2, CRACR2A, A1BG-AS1, ZNF542P, LINC03103, PHC1, LINC00442, OBI1, GUCY1B2, ECH1, DNAJC15, A1BG, ZNF615, CPNE8, LOC100507468, ZSCAN22, ZNF582-DT, CCND2, ZIM3, ZNF582, ZNF471, ZNF155,
ESD, ZNF45, CSNK1A1L, C13orf42, RNASEH2B, RNASEH2B-AS1, ZNF547, TRAPPC2B, MIR4719, ZNF470, LYPD5, LOC100506374, FPR1, PPP1R14A, PCAT19, AKT2, MAP3K10, LRRK2, FGF6, LGALS4, RIMKLB, ZNF304, LGALS7, ALG10B, LOC646862,
MIR4754, RPS5, ZNF837, LGALS7B, ZNF749, KCTD15, LOC100506585, ZIK1, AKAP3, ZNF283, LILRB5, FGF23, FNDC3A, EPSTI1, ZNF416, DLEU7-AS1, MIPEPP3, MIR4752, HNRNPL, M6PR, PSG9, TUBA3C, MLNR, AKR1E2, SIPA1L3,
LOC100130264, RNU6-52P, LOC284344, RAD51AP1, RAP1B, SNORA70G, LINC00539, FERRY3, SMG9, IRGC, ERVK3-1, PLXNA2, TIGAR, CNTN2, CYSLTR2, KCNN4, MIR3914-1, MIR3914-2, ZNF404, RINL, KL, LOC100505715, CSRP1, ACSS1, APMAP,
KCNA1, POU4F1, GRIN2B, SIGLEC14, MFAP5, ZNF816, AICDA, ZNF772, ZNF419, ZNF773, VN1R1, ANKRD20A9P, ETV6, ZNF8, H3-4, FLJ33581, TRIM11, TRIM17, KLRG1, ZFP28, ZNF112, RNU6-76P, ZNF221, ZNF816-ZNF321P, LINC00408,
RNU6-55P, ZNF235, MIR29C, FOXJ2, HTR7P1, ZNF83, MIR29B2, ENOX1, LOC100506314, HEBP1, DSTN, BANF2, LOC100507250, MACROD2-AS1, VWA8-AS1, AKAP11, ZNF888, ZNF321P, FAM234B, STAG3L3, LOC100093631, TRIM74, NCF1B, NSUN5P2, POM121,
LOC100128816, SIRT2, RGCC, NFKBIB, NFASC, CCER2, GTF2IRD2P1, SARS2, C3AR1, IL26, RPL13AP20, POU5F1P3, TMEM81, NDUFA9, CLEC4A, OR7E37P, ZNF320, SEC23B, CHST8, MIR1231, WDR87, ZNF28, LOC644554, LOC100631378, ZNF570,
GUCY2C, NEMF, NSUN5, CEACAM22P, POLE2, CEACAM20, LINC00612, SAMD4A, ZNF569, ZNF137P, DYRK2, HTR2A, IL22, STK35, CST7, KLHDC2, NAV1, KLHDC1, IFNG, SLC4A11, IPO9, LRRN2, DGKH, STARD3, A2M-AS1,
RPS10P7, KTN1-AS1, ZNF611, GCH1, LRR1, DUXA, MIR4308, SMIM26, TSHZ3, RN7SL2, KIR2DL4, ITPA, LOC100507195, MGME1, CACNA1C-AS1, AKR1C6P, MIR153-2, PTGER2, LOC284412, NECAP1, BORCS5, SAXO6, ARF6, LINC00331, SPDYE7P,
A2M, RHOU, RNF187, VSX1, DNAAF9, ZNF675, BCL2L14, DNAAF2, MGAT2, RPL36AL, HCST, TYROBP, FZD9, ZNF527, NFKBID, PTGDR, FOXA2, KTN1, ZNF600, OVOL2, THAP8, ZNF875, MIR3620, CNOT2, C1orf35,
MRPL55, ARF1, TRIM50, FKBP6, PHLDA3, SHISA4, TIGIT, PEPD, UTP25, DMKN, KRTDAP, APLP1, KIRREL2, CLIP3, NUP107, ZNF536, NPHS1, U2AF1L4, ZBTB32, PSENEN, KMT2B, LIN37, HSPB6, IGFLR1, PROSER3,
DDRGK1, LOC284798, CEBPG, SLC35E3, RBM33, LOC389602, CD93, FFAR2, DDX12P, ZNF780B, ZNF780A, ZNF546, LOC728715, LINC00261, TNNI1, MRPS12, AKR1C1, ZNF543, MIR595, SNX5, SNORD17, SHH, WWOX, LOC100506571, LOC100506446,
LINC00940, H2BC26, H2AC25, MIR4666A, MIR5707, H2AJ, ENTPD6, TMUB1, FASTK, H4C16, PARP11, SLC4A2, CACNA1C, GSG1, POR, ALKBH6, SYNE4, ZNF793, LOC148696, TBCB, POLR2I, OVOS1P, OVOL3, RPL13AP3, DUSP5P1,
GALNT2, PAX1, KIF26B, GMFG, LRFN1, PLBD1, FAM187B, LINC00520, LRFN3, RBBP5, IFNL1, LMOD1, SAMD4B, LOH12CR2, ZNF180, RALGAPA2, TAS2R30, CREBL2, RCC1L, TMEM147, LOC100506469, GAPDHS, ATP4A, ARHGAP33, CASTOR2,
GTF2IP1, DGAT2L7P, NCF1C, GTF2IRD2B, PRODH2, DLL3, CDK5, GTF2I, PMS2P2, STAG3L1, ASTN1, LOC400692, ZNF571-AS1, UPK1A, AGAP3, PNN, CAPNS1, UPK1A-AS1, ASIC3, COX7A1, CEBPA, CEBPA-DT, MYCBP2-AS1, WDR62, PDYN,
LOC100288778, FAM138D, LAD1, LOC728485, ZNF790, ZNF790-AS1, LOC100270804, LINC00652, MIR614, LRP6, OPTC, PLOD3, GPRC5A, LOC100506248, PLEKHG2, POM121C, LOC100506557, ABCB8, PYGL, PMS2P5, STAG3L2, WNT3A, TMEM120A, BTG2-DT, RPS16,
SUPT5H, TIMM50, DTD1, CLN5, BTG2, GTF2IRD2, ZNF805, SDHAF1, SLC2A14, TNNT2, STYXL1, MDH2, IQSEC3, NCF1, CDKN3, RNA5S9, RNA5S8, RNA5S4, RNA5S7, RNA5S6, RNA5S1, RNA5S3, RNA5S2, RNA5S5, RNA5S11,
RNA5S10, RNA5S13, RNA5S12, RNA5S15, RNA5S14, RNA5S17, RNA5S16, PRELP, APOLD1, PEX5, DUSP16, ZNF571, TMEM52B, PAF1, GPR19, ETV2, COX6B1, SNORA14A, MANSC1, PKP1, SERTAD4-AS1, MIR488, SERTAD4, TRAPPC6B, MIR4651,
PIK3C2B, MOGAT3, TRIM73, LOC541473, NSUN5P1, CACNA2D4, CCT2, MIR3913-2, MIR3913-1, SBSN, LRTM2, FRS2, LZTS3, LRP3, AKR1C2, SIRPA, DZANK1, PYGB, OLR1, GMFB, CNIH1, ZNF345, ZNHIT1, LINC00656, RASSF5,
BTNL10P, DCP1B, MED29, CPM, FBXL3, ZNF573, ZNF460, GPRC5D, LOC100129361, RBBP9, BAZ1B, ZNF507, PAPPA2, ZNF229, DSTYK, RHBDD2, SELENOV, GTF2IRD1, ACSM4, GABARAPL1

Gene list: NCI-H2170
